Compound: PHENOL
Species: Homo sapiens
Database: Probes & Drugs

Targets (13):
- CA1 (carbonic anhydrase 1): inhibitor; biochemical pActivity 4.99
- CA12 (carbonic anhydrase 12): inhibitor; biochemical pActivity 5.04
- CA14 (carbonic anhydrase 14): inhibitor; biochemical pActivity 4.94
- CA15: biochemical pActivity 4.98
- CA2 (carbonic anhydrase 2): inhibitor; biochemical pActivity 5.26
- CA3 (carbonic anhydrase 3): biochemical pActivity 5.57
- CA4 (carbonic anhydrase 4): inhibitor; biochemical pActivity 5.02
- CA9 (carbonic anhydrase 9): inhibitor; biochemical pActivity 5.06
- CAN2: biochemical pActivity 4.59
- E: biochemical pActivity 4.04
- GLA (galactosidase alpha): biochemical pActivity 5.0
- MTCA1: biochemical pActivity 4.19
- NCE103: biochemical pActivity 4.76
